Set: mmu-miR-3080-3p
Species: Mus musculus
Database: Enrichr library TargetScan microRNA 2017
Set type: predicted targets of a microRNA
Resource: http://www.targetscan.org/

Genes (861):
Megf8, Clcn6, Ank1, Ehmt1, Parm1, Trmt61a, Ppargc1b, Tbx1, Sorbs1, Camk2b, Epo, Tacr2, Map1b, Grik5, Brpf3, Nrbp2, Akt1s1, Igdcc3, Tesc, Ephb2, Parva, Dip2b, Pdk3, Ptpa, Atn1,
Gatad2b, Slc2a2, Unkl, Acvr2b, Mtmr9, Rap2b, Cxcr1, Gpam, Dnajb11, F13a1, Pou2f2, Swap70, Tmc5, Tgif2, Mras, Mrrf, Tfe3, Grm4, Rab3a, Cdk1, Ap2b1, Camsap1, St8sia1, Srrm3, Marcks,
Tmtc1, Adam11, Dlgap1, Zfp341, Nus1, P2rx7, Plpp3, Dnm3, Fzd1, Rd3, Mgat1, Yif1b, Engase, Tbc1d22b, Pfas, Hrh3, Txndc16, Luc7l, Slc30a8, Cbx7, Kcnip3, Tex22, Sestd1, Bbs7, Smyd2,
Samd7, Sox6, Adgrg1, Gatad2a, C11ORF45, Gdf11, Flt3l, Ctdsp2, Fbxl16, Rreb1, Sec22c, Slc46a3, Serpinb8, Amigo2, Zfp704, Sec14l3, Tbkbp1, Dynll2, C21ORF91, Rnf40, Carns1, Rab5b, Slc39a14, Bad, Rnf183,
Lonrf3, Afdn, Col12a1, Xylt1, Rprd1a, Tmem220, Plag1, Hoxd3, Calm1, Pnma8b, Armc8, Rgcc, Pmm2, Tnfaip8l2, Rims4, Col7a1, Lgals8, Pou2f1, Tbrg1, Slitrk1, Gss, Foxd4, Galnt6, Gpx3, Rapsn,
Ankrd23, Tgfbi, Myocd, Limd1, Pdik1l, Nek8, Bcl11b, Mgat5b, Nxpe3, Man1a2, Adcy7, Fgf8, Fyn, Sbds, Cmklr1, Rab36, Rhpn1, Atg4b, Slc25a44, Sh3tc2, Mkrn2, Mtmr6, Dennd6a, Tbpl1, Sox5,
Phlpp2, Fmod, Rbm33, Srpk1, C10ORF76, Tmem198, Dab2ip, Abhd12, Fastkd2, Htatip2, Ctsb, Ywhag, Prkar2b, Ldlrad4, Rimbp2, Clstn1, Slc25a39, Igf2bp2, Grin2d, Fev, Taldo1, Grip2, Hcn2, Dhrs13, Itgav,
ZNF623, Upf1, N4bp3, Tmem43, Lzts2, Gdap1l1, Sema3g, Inka2, Slc25a35, Fgf14, Prex1, Cxcl12, Pcgf5, C15ORF40, Col4a6, Cd109, Tlcd3b, Slc16a10, C1ORF226, Synrg, Sctr, Zfp775, Sema4b, Epha7, Ncmap,
Bltp3a, Sfrp2, Zfp652, Prox1, Calu, Sall1, Hs6st3, Fbxl20, Scube3, Il6ra, Mkrn1, Pnoc, Bcl7a, Ttc9, Trim25, Fbln2, Lhx6, Wbp1, Garin1b, Plekhb2, Atl1, Ypel4, Rnf157, Srrm4, Msi1,
Tmem231, Ccdc141, Opalin, Krtap4-1, Ccdc6, Kcne1, Zfp592, Wnt10a, Nfatc1, Prxl2b, Pla2g5, Usb1, Lgalsl, Uck2, Kcnc1, Pdgfra, P2rx1, TRL-AAG2-3, Kat5, Fjx1, Ier5l, Barx1, Plekhm1, Phb1, Dlgap2,
Cdh6, Srgap3, Cmtm4, St3gal3, Grk3, Mapkapk2, Slc25a47, Slc24a3, Csnk1g3, Ppp1r12b, Mknk2, Ptprb, Zfp407, Frat2, Unc80, Cds2, Thy1, Acap3, Antxr2, Cbln1, Slc43a2, Pitx3, Rasl11b, Mtss2, Gfra1,
Tnxb, Ucp3, Abtb3, C16ORF90, Strada, B4galnt1, Tbcel, Paqr8, Mxra7, Pex26, Adam19, Adcyap1r1, Zwint, Naif1, Rab12, ZNF862, Sort1, Arc, Snn, Dtd2, Lrrtm2, Zdhhc17, Nudt21, Ccnd2, Naa40,
Pdzk1, Selenoo, Prdm2, Faf2, Sap30, Akap10, Akap13, Unc13a, Hipk2, Dlg4, Ndufa9, Zfp385a, Tfap2e, Wbp1l, Slc36a1, Ppp1r9a, Grik3, C5ORF64, Qki, Nacc2, Crhr1, Paip2b, Nmt1, Calml4, Nfrkb,
Hdlbp, Nav1, Rnf145, Clu, Cplx1, Kcnk2, Mier2, Prkch, Podxl2, Hmx1, Smad4, St8sia3, Vta1, Tmem201, Galr2, Nkx2-4, Eogt, Inhbe, Cyp26b1, Trim67, Nr2e1, Drp2, Krt8, Prr5, Sox11,
Syt2, Rasl12, Entpd2, Ccm2l, Foxd2, Hnrnpul1, Dyrk2, Snd1, Cdk2ap1, Cnn3, Cacnb3, Rap1gap, Impact, Sfrp1, Klhl36, Klrg1, Eif4g3, Gxylt2, Scrt1, Pik3ip1, Hspg2, Atp11a, Cmtm3, Ralgps1, Ifitm5,
Srsf9, Srf, Synj2, Olfm1, Nhlh2, Ldlrap1, Gxylt1, Med26, Sec61a1, Psd3, Lamc1, Acvr1b, Myo1d, Spock2, Gorasp2, Siah2, Actr1b, Exoc3l4, Nr2c1, Gtf2a1l, Slc30a5, Ino80e, Ap2a1, Pitx2, Atcay,
Lin28a, Slc10a4, Pitpnb, Vamp1, Coch, Samd4, Pigt, Unc119, Mrgprf, Cdk5r1, Snx9, Rpl22, Npat, Rtl6, Setd1b, Mtf1, Kcnj5, Nfkbie, Ntrk2, Unc5d, Triobp, C1rl, Vhl, Smoc1, Lgi3,
Dusp8, Jag2, Slc38a1, Slc38a12, Myh9, Lsamp, Marchf3, Napepld, Slc66a1, Thrsp, Jph2, 2510039O18Rik, Gja4, Nav3, Mpzl1, Tfap2c, Rhod, Zswim7, Ehhadh, Dtx4, Trp53i11, Prrg2, Sec24c, Mgrn1, Hoxb9,
Kcnk10, Cntnap2, Prima1, Ado, Gpsm3, Stimate, Nherf4, Slc1a2, C20ORF194, Ssh1, Tafa4, Crebrf, Rims3, Slc12a5, Trmt9b, Tnrc6c, Pbrm1, Hoxd4, Cers6, Rhof, Cfap44, Gse1, 4833439L19Rik, Kctd2, Septin11,
Fktn, Ptprr, Lrrc32, Itih6, Hoxb4, Lat2, Top1, Pkdcc, Mybpc1, Pgm1, Iqsec1, Nt5dc3, Gpr26, Col20a1, Xk, Ifngr1, Efnb1, Rab31, THAP9, Drd1, Zfp24, Ppic, Dlx3, Clybl, Ric8b,
Dll4, Cxcr4, Hephl1, Lhfpl3, D630045J12Rik, Dnal4, Ppm1n, Susd5, Slc9d1, Cabp1, Psen1, Tomm40l, Ipo9, Ovol1, Timp3, Commd9, Adamtsl1, Lman2l, C12ORF76, Klf12, Cbx4, Btbd19, Serpinb13, Shisa7, LRP5L,
Gba1, Dmrta2, Trak1, Kpna6, Mospd2, Ccdc33, Atp2b3, Mctp1, Tnik, Phlda1, Nsd3, Mgll, Tet3, FOXD4L6, Ankrd52, Agap1, Ccdc142, Cacng4, Igf2bp1, Pfkfb2, Ube2l6, C21ORF62, Ets1, Synpo2, Bbs4,
Sys1, Mbtps1, Smarca4, Snx20, Arpc5, Cnst, Thbs1, Nfe2l1, Tsc1, Kcne5, Shf, Stk35, Fxr1, Klhl3, Rcan2, Gemin7, Plekha2, Ppp2r5a, Diaph2, Fgf5, Isl2, Tesmin, Mepe, Glyr1, Gan,
Ermn, Bbs12, Cgnl1, Hunk, Igf2bp3, Cbfa2t2, Pitx1, Ikbke, Glipr1, Pcdh18, Mpz, Vstm2l, Atp6v1c2, Pnpo, Tmem151b, Cep164, Pde4d, Grip1, Clic6, Rbm3, Adgrl1, Zbtb39, Smg6, Atxn1, Pdgfrb,
Epb41l5, Csrnp3, Gk5, Ier2, Kirrel3, Ice2, Chrna4, Ubn2, Atp9a, Pcsk6, Ppp2r2c, Lacc1, Csrnp1, Nxph3, Il34, Casq1, Alg12, Plekhh3, Rnf144a, Stx7, Otp, Mypop, Pxmp4, Spats2l, C11ORF96,
Tle3, E2f2, Inpp5a, Cdk18, Tax1bp3, Arl13a, Tfdp1, Nme6, Gprin1, Thsd4, Eif2s1, Bcl6, Uhmk1, Otud3, Tra2a, Kank4, Erbin, Sec11a, Muc5b, Trpv2, Tmem130, Rbpms2, Rab7, Trim58, Dhcr24,
Pmepa1, Dcaf17, Rcc2, Ddr1, Vti1a, Cerk, Cmpk2, Grhl2, Nxf1, Cx3cl1, Inhbb, Zmiz1, Msantd3, Pdgfb, Igsf11, Utp15, Casc3, Creb3l2, Hcn3, Eif2ak1, FOXD4L3, Abhd15, Kcna10, Gtpbp1, Arhgap28,
Tmprss11d, Gtf3c3, Dctn5, Npas4, Kctd17, Rfx1, Foxj2, Rai1, Abhd5, Eml1, Arid4a, Kmo, Wnt9a, Anln, Gria4, Nalf2, Hdac4, Ccdc81, Zfp697, Arrb1, Ngef, Cpd, Gchfr, Pogz, Dis3,
Rab32, Sema5b, Neurl1a, Fbxo2, Spn, POLR2J3, Adar, Npc1l1, Npy5r, Sptlc2, Cmip, Rph3al, Mtfp1, Igfbp6, Strn, Krt78, Kctd21, Pan3, Fgf17, Ca12, C8ORF4, Sowaha, Zfp148, Acp2, Mbd4,
Lrba, C22ORF46, Caskin1, Mob3b, Chd7, Rapgef3, Capn1, Tfap4, Caml, Rarg, Nectin4, Slc4a8, Lss, Abhd2, Snx21, Ccdc14, Haus6, Zfp14, Ptprq, Acadsb, Adgrb2, Natd1, Atf6b, Plekhg5, Snai3,
Cd6, Kdm2a, Alx4, Derl1, Cdh20, Pgp, Pgpep1, Otub1, Urb1, Syt9, Dync1li1, P3h2, Kif1b, Cbfa2t3, Slc6a1, Armc10, Slc22a23, Map3k13, Tmcc2, Mta1, Sgms2, Six4, Rab20, Jam3, CCNI2, Gclm,
Mbd1, Rbms3, Dicer1, Spata6l, Bhlhe41, Tgm2, Msl1, Sult4a1, Syt4, Cdk5r2, Prr12, Ppp2r5e, Pacs2, Fam91a1, Rad51b, Icmt, Sim2, Lpcat1, MARC2, Neurl4, Ngdn, Foxi2, Pacsin1, Dpysl3, C5ORF42,
CLLU1, Tmem79, Prdm10, Ahrr, Dnajb2, Rxra, Il21, Itpk1, Phf21b, Zmat5, Cd4, Pard3, Polr3h, Hectd2, Igsf3, Lysmd1, Liph, Kazn, Nfasc, Manbal, Pde4a, Anks1, Kcnj9, Arhgap18, Tsc22d1,
Elavl1, Sdk2, Zbtb11, Ccdc184, Suds3, Syt7, Sptbn4, Galnt9, Galr1, Prune2, Msantd1, Xpa, Sh3pxd2a, Krt17, Zfp46, Wnt3a, Mlec, Ccnd3, Sp2, Prcc, Mdc1, Smad5, STON1-GTF2A1L, Iqce, Dclk1,
Tars2, Pdgfa, Foxp1, Lmf2, Rspo4, Adamts7, Tcap, Peli2, Pcsk5, FOXD4L1
